# methyltransferase activity

Organism: Mus musculus
Source: Gene Ontology annotations
Aspect: molecular function
Evidence codes: IBA biological aspect of ancestor; IDA direct assay; IEA electronic annotation; IMP mutant phenotype; ISO sequence orthology; ISS sequence or structural similarity

Catalysis of the transfer of a methyl group to an acceptor molecule.

Genes annotated directly (16):
- Bhmt (betaine-homocysteine methyltransferase): enables, IEA; ISO
- Dnmt1 (DNA methyltransferase 1): enables, IDA PMID:10615135; IEA
- Dnmt3b (DNA methyltransferase 3B): enables, IDA PMID:11919202; IEA
- Eef1akmt1 (EEF1A alpha lysine methyltransferase 1): enables, IEA; ISO
- Eef1akmt2 (EEF1A lysine methyltransferase 2): enables, IEA; ISS; ISO
- Eef1akmt3 (EEF1A lysine methyltransferase 3): enables, IMP PMID:28108655; ISS; IEA; ISO
- Eef1akmt4 (EEF1A lysine methyltransferase 4): enables, ISS; IEA; ISO
- Ehmt1 (euchromatic histone methyltransferase 1): enables, ISO
- Mgmt (O-6-methylguanine-DNA methyltransferase): enables, IDA PMID:1554415; IDA PMID:9560238; IEA
- Mtr (5-methyltetrahydrofolate-homocysteine methyltransferase): enables, ISO
- Prmt1 (protein arginine N-methyltransferase 1): enables, ISO
- Prmt3 (protein arginine N-methyltransferase 3): enables, IEA; ISO
- Prmt5 (protein arginine N-methyltransferase 5): enables, IEA; ISO; ISO PMID:15369763
- Spout1 (SPOUT domain containing methyltransferase 1): enables, ISS; IEA; ISO
- Tmt1a3 (thiol methyltransferase 1A3): enables, IBA
- Trmt11 (tRNA methyltransferase 11): enables, IEA; IBA

Genes annotated directly: enables, IEA (50):
Alkbh8, Asmt, Bcdin3d, Bhmt2, Cmtr1, Cmtr2, Coq5, Dnmt3a, Dnmt3c, Dph5, Fbl, Fbll1, Ftsj1, Ftsj3, Hemk1, Hemk2, Inmt, Lcmt1, Lcmt2, Mepce, Mettl15, Mettl16, Mettl17, Mettl4, Mettl5,
Mrm1, Mrm2, Mrm3, Nnmt, Nop2, Nsun2, Nsun3, Nsun4, Nsun5, Nsun6, Nsun7, Ntmt1, Ntmt2, Pemt, Pnmt, Prmt2, Prmt7, Rrp8, Samtor, Tgs1, Trdmt1, Trmt10a, Trmt13, Trmt44, Zcchc4

Further genes annotated to more specific terms (122):
- Antkmt (adenine nucleotide translocase lysine methyltransferase)
- As3mt (arsenite methyltransferase)
- Ash1l (ASH1 like histone lysine methyltransferase)
- Ash2l (ASH2 like histone lysine methyltransferase complex subunit)
- Atpsckmt (ATP synthase C subunit lysine N-methyltransferase)
- Bud23 (BUD23, rRNA methyltransferase and ribosome maturation factor)
- Camkmt (calmodulin-lysine N-methyltransferase)
- Carm1 (coactivator-associated arginine methyltransferase 1)
- Carnmt1 (carnosine N-methyltransferase 1)
- Comt (catechol-O-methyltransferase)
- Comtd1 (catechol-O-methyltransferase domain containing 1)
- Coq3 (coenzyme Q3 methyltransferase)
- Dcph1 (damage control phosphatase 1)
- Dimt1 (DIM1 rRNA methyltransferase and ribosome maturation factor)
- Dot1l (DOT1 like histone lysine methyltransferase)
- Eef2kmt (eukaryotic elongation factor 2 lysine methyltransferase)
- Ehmt2 (euchromatic histone lysine N-methyltransferase 2)
- Emg1 (EMG1 N1-specific pseudouridine methyltransferase)
- Etfbkmt (electron transfer flavoprotein beta subunit lysine methyltransferase)
- Ezh1 (enhancer of zeste 1 polycomb repressive complex 2 subunit)
- Ezh2 (enhancer of zeste 2 polycomb repressive complex 2 subunit)
- Fam98a (family with sequence similarity 98, member A)
- Fam98b (family with sequence similarity 98, member B)
- Fbxo11 (F-box protein 11)
- Fdxacb1 (ferredoxin-fold anticodon binding domain containing 1)
- Gamt (guanidinoacetate methyltransferase)
- Gnmt (glycine N-methyltransferase)
- Henmt1 (HEN1 methyltransferase homolog 1 (Arabidopsis))
- Hnmt (histamine N-methyltransferase)
- Hpd (4-hydroxyphenylpyruvic acid dioxygenase)
- Icmt (isoprenylcysteine carboxyl methyltransferase)
- Jarid2 (jumonji and AT-rich interaction domain containing 2)
- Kdm6b (KDM1 lysine (K)-specific demethylase 6B)
- Kmt2a (lysine (K)-specific methyltransferase 2A)
- Kmt2b (lysine (K)-specific methyltransferase 2B)
- Kmt2c (lysine (K)-specific methyltransferase 2C)
- Kmt2d (lysine (K)-specific methyltransferase 2D)
- Kmt2e (lysine (K)-specific methyltransferase 2E)
- Kmt5a (lysine methyltransferase 5A)
- Kmt5b (lysine methyltransferase 5B)
- Kmt5c (lysine methyltransferase 5C)
- Mecom (MDS1 and EVI1 complex locus)
- Mettl1 (methyltransferase 1, tRNA methylguanosine)
- Mettl13 (methyltransferase 13, eEF1A lysine and N-terminal methyltransferase)
- Mettl14 (methyltransferase 14, N6-adenosine-methyltransferase subunit)
- Mettl18 (methyltransferase like 18)
- Mettl2 (methyltransferase 2, methylcytidine)
- Mettl21a (methyltransferase 21A, HSPA lysine)
- Mettl21c (methyltransferase 21C, AARS1 lysine)
- Mettl21e (methyltransferase like 21E)
- Mettl22 (methyltransferase 22, Kin17 lysine)
- Mettl23 (methyltransferase like 23)
- Mettl3 (methyltransferase 3, N6-adenosine-methyltransferase complex catalytic subunit)
- Mettl6 (methyltransferase 6, methylcytidine)
- Mettl8 (methyltransferase 8, methylcytidine)
- Mettl9 (methyltransferase like 9)
- Ndufaf5 (NADH:ubiquinone oxidoreductase complex assembly factor 5)
- Ndufaf7 (NADH:ubiquinone oxidoreductase complex assembly factor 7)
- Nsd1 (nuclear receptor-binding SET-domain protein 1)
- Nsd2 (nuclear receptor binding SET domain protein 2)
- Nsd3 (nuclear receptor binding SET domain protein 3)
- Pcif1 (phosphorylated CTD interacting factor 1)
- Pcmt1 (protein-L-isoaspartate (D-aspartate) O-methyltransferase 1)
- Pcmtd1 (protein-L-isoaspartate (D-aspartate) O-methyltransferase domain containing 1)
- Pcmtd2 (protein-L-isoaspartate (D-aspartate) O-methyltransferase domain containing 2)
- Prdm13 (PR domain containing 13)
- Prdm16 (PR domain containing 16)
- Prdm2 (PR domain containing 2, with ZNF domain)
- Prdm6 (PR domain containing 6)
- Prdm8 (PR domain containing 8)
- Prdm9 (PR domain containing 9)
- Prmt6 (protein arginine N-methyltransferase 6)
- Prmt8 (protein arginine N-methyltransferase 8)
- Prmt9 (protein arginine methyltransferase 9)
- Rnmt (RNA (guanine-7-) methyltransferase)
- Setbp1 (SET binding protein 1)
- Setd1a (SET domain containing 1A)
- Setd1b (SET domain containing 1B)
- Setd2 (SET domain containing 2)
- Setd3 (SET domain containing 3)
- Setd4 (SET domain containing 4)
- Setd5 (SET domain containing 5)
- Setd6 (SET domain containing 6)
- Setd7 (SET domain containing (lysine methyltransferase) 7)
- Setdb1 (SET domain, bifurcated 1)
- Setdb2 (SET domain, bifurcated 2)
- Setmar (SET domain without mariner transposase fusion)
- Sirt7 (sirtuin 7)
- Smyd1 (SET and MYND domain containing 1)
- Smyd2 (SET and MYND domain containing 2)
- Smyd3 (SET and MYND domain containing 3)
- Smyd4 (SET and MYND domain containing 4)
- Smyd5 (SET and MYND domain containing 5)
- Suv39h1 (suppressor of variegation 3-9 1)
- Suv39h2 (suppressor of variegation 3-9 2)
- Suz12 (SUZ12 polycomb repressive complex 2 subunit)
- Tarbp1 (TAR RNA binding protein 1)
- Tfb1m (transcription factor B1, mitochondrial)
- Tfb2m (transcription factor B2, mitochondrial)
- Thumpd2 (THUMP domain containing 2)
- Thumpd3 (THUMP domain containing 3)
- Tmt1a (thiol methyltransferase 1A1)
- Tmt1b (thiol methyltransferase 1B)
- Tomt (transmembrane O-methyltransferase)
- Tpmt (thiopurine methyltransferase)
- Trmo (tRNA methyltransferase O)
- Trmt1 (tRNA methyltransferase 1)
- Trmt10b (tRNA methyltransferase 10B)
- Trmt10c (tRNA methyltransferase 10C, mitochondrial RNase P subunit)
- Trmt112 (tRNA methyltransferase 11-2)
- Trmt1l (tRNA methyltransferase 1 like)
- Trmt2a (TRM2 tRNA methyltransferase 2A)
- Trmt2b (TRM2 tRNA methyltransferase 2B)
- Trmt5 (TRM5 tRNA methyltransferase 5)
- Trmt61a (tRNA methyltransferase 61A)
- Trmt9b (tRNA methyltransferase 9B)
- Trp53bp1 (transformation related protein 53 binding protein 1)
- Tyms (thymidylate synthase)
- Tyw2 (tRNA wybutosine-synthesizing protein 2)
- Tyw3 (tRNA-yW synthesizing protein 3 homolog (S. cerevisiae))
- Vcpkmt (valosin containing protein lysine (K) methyltransferase)
- Wdr5 (WD repeat domain 5)

Identifier: GO:0008168
Parent terms: is a transferase activity, transferring one-carbon groups
Child terms with annotated genes: C-methyltransferase activity (8); N-methyltransferase activity (99); O-methyltransferase activity (23); S-methyltransferase activity (12); RNA methyltransferase activity (65); protein methyltransferase activity (99); S-adenosylmethionine-dependent methyltransferase activity (164); DNA-methyltransferase activity (6); 5,10-methylenetetrahydrofolate-dependent methyltransferase activity (1); selenol Se-methyltransferase activity (1); methaneselenol methyltransferase activity (1); dimethyl selenide methyltransferase activity (1)
